# O-acetyltransferase activity

Organism: Homo sapiens
Source: Harmonizome dataset GO Molecular Function Annotations 2023
Set type: molecular function
Association: gene-molecular function associations from curated gene annotations
Measurement: association by literature curation

Catalysis of the transfer of an acetyl group to an oxygen atom on the acceptor molecule. (Gene Ontology, GO_0016413)

Genes (8):
IFNB1, CHAT, LPCAT2, LPCAT1, CRAT, CASD1, MBOAT2, GNPAT

Link: http://amigo.geneontology.org/amigo/term/GO:0016413
